# angiotensin-activated signaling pathway (GO:0038166)

Organism: Homo sapiens
Source: miEAA, GO Annotations mature

microRNAs (2):
hsa-miR-143-3p, hsa-miR-145-5p
